Phenotype: mitochondrion
Species: Drosophila melanogaster
Database: FlyBase phenotype annotations (phenotypic class, or the anatomical structure affected)

Genes whose perturbation gives this phenotype (150):
- ms(1)413 (male sterile (1) 413): ms(1)413<2> (spermatogenesis) PMID:407115; ms(1)413<3> (spermatogenesis) PMID:407115; ms(1)413<1> (spermatogenesis) PMID:407115
- Chchd3 (Coiled-coil-helix-coiled-coil-helix domain containing 3): Chchd3<D1> (larval stage) PMID:27317679
- wuho (wuho): wuho<7> PMID:16762337
- Sap-r (Saposin-related): Sap-r<2.2> (larval stage) PMID:28389479
- ab (abrupt): ab<k02807> (somatic clone, cell autonomous) PMID:19562034
- CG8004 (uncharacterized protein): Mtx2<1> (larval stage) PMID:39657051; Mtx2<1> (pharate adult stage) PMID:39657051
- Vap33 (VAMP-associated protein 33kDa): Vap33<Δ31> (adult stage, somatic clone) PMID:33548103; Vap33<unspecified> PMID:22264801
- f (forked): f<+t13> PMID:22920254
- Aplip1 (APPL-interacting protein 1): Aplip1<EK4> PMID:16332540
- gammaCOP (Coat Protein (coatomer) gamma): γCOP<10> (adult stage, decreased number, somatic clone) PMID:37498742
- Sms (Spermine synthase): Sms<e00382> (adult stage) PMID:29097652
- Gasz (gasz): Gasz<KO> (adult stage) PMID:31123065
- Nuak (Nuak family kinase): Nuak<17289> (larval stage) PMID:32320396
- trp (transient receptor potential): trp<P365> (adult stage, progressive) PMID:27054334
- Arl6IP1 (ADP-ribosylation factor-like 6 interacting protein 1): Arl6IP1<KO1> (third instar larval stage) PMID:35346366; Arl6IP1<KO2> (third instar larval stage) PMID:35346366
- Trpm (Transient receptor potential cation channel, subfamily M): Trpm<28> PMID:20889130
- Dcp-1 (Death caspase-1): Dcp-1<Prev1> (nutrition conditional) PMID:24862573
- knon (knotted onions): knon<MI10492> (adult stage, male) PMID:28335714; knon<1400> (adult stage, male) PMID:28335714
- futsch (futsch): futsch<olk1> PMID:15772149; futsch<N94> PMID:21159966
- CG46280 (uncharacterized protein): Trabd<4> (adult stage) PMID:38843396; Trabd<4> (larval stage) PMID:38843396
- clu (clueless): clu<ΔW> (third instar larval stage) PMID:26931463; clu<f04554> (adult stage) PMID:35332133; clu<d00713> (adult stage) PMID:35332133; 4 more
- Vps13D (Vacuolar protein sorting 13D): Vps13D<ΔUBA> (prepupal stage) PMID:34019822; Vps13D<ΔUBA> (pupal stage) PMID:29307555; Vps13D<MI11101> (larval stage) PMID:29604224
- Mitofilin (mitofilin): Mitofilin<LL02849> (third instar larval stage) PMID:29456190; Mitofilin<LL02849> (third instar larval stage) PMID:28904209
- fbl (fumble): fbl<1> (adult stage) PMID:20351285
- Spg7 (Paraplegin): Spg7<del> (larval stage) PMID:29467464; Spg7<del> (adult stage) PMID:29467464
- tous (testes of unusual size): tous<MB01614> (spermatogenesis) PMID:34822845
- Trpml (Transient receptor potential cation channel, mucolipin): Trpml<1> PMID:19041749
- Idh3a (Isocitrate dehydrogenase 3a): Idh3a<1> (larval stage) PMID:29281828; Idh3a<1> (adult stage, somatic clone - tissue specific) PMID:29281828
- MICU1 (Mitochondrial calcium uptake 1): MICU1<32> (larval stage) PMID:31042479
- Khc (Kinesin heavy chain): Khc<27> PMID:16467387; Khc<27> (larval stage) PMID:36868541
- Baldspot (baldspot): Baldspot<02281> PMID:26214738
- Gyf (Gigyf): Gyf<MI00455> PMID:26086452
- ttm50 (tiny tim 50): ttm50<IE2> PMID:17435247; ttm50<IE1> (somatic clone) PMID:17435247
- SdhA (Succinate dehydrogenase, subunit A (flavoprotein)): SdhA<1110> (somatic clone) PMID:18599508
- Nna1 (Nna1 carboxypeptidase): Nna1<PL90> PMID:20620870
- twy (twitchy): twy<57-2> (spermatogenesis) PMID:36669498
- Dhpr (Dihydropteridine reductase): Dhpr<17-4> (adult stage) PMID:31555733
- pn (prune): pn<1> (third instar larval stage) PMID:30881291; pn<Δ> (third instar larval stage) PMID:30881291
- srl (spargel): srl<KG08646> (adult stage) PMID:28407521
- Vps24 (Vacuolar protein sorting 24): Vps24<1> (adult stage) PMID:33956855
- Shawn (shawn): Shawn<Δ6.3> (third instar larval stage) PMID:26865615; Shawn<1> (third instar larval stage) PMID:26865615; Shawn<1> (somatic clone) PMID:26865615; 1 more
- p53 (p53): p53<5A-1-4> (somatic clone) PMID:24561262; p53<-ns> (somatic clone) PMID:24561262
- mldr (mulder): mldr<B> (larval stage) PMID:27131785; mldr<C> (larval stage) PMID:27131785
- Miro (Mitochondrial Rho): Miro<B682> (larval stage) PMID:16055062; Miro<B682> PMID:22153373
- PolG1 (DNA polymerase gamma subunit 1): PolG1<3> (third instar larval stage) PMID:19924234
- zip (zipper): zip<1> PMID:22920254
- asrij (asrij): asrij<9> (third instar larval stage) PMID:34295888
- Dhc64C (Dynein heavy chain 64C): Dhc64C<4-19> PMID:16467387; Dhc64C<4-19> (larval stage) PMID:36868541
- Cubn2 (Cubilin 2): Cubn2<E3-1> (larval stage) PMID:34738617
- sra (sarah): sra<1> PMID:16222229
- sac (sterile affecting ciliogenesis): sac<MB11257> (spermatogenesis) PMID:34822845
- cac (cacophony): cac<J> (somatic clone) PMID:25811491; cac<F> (somatic clone, increased number) PMID:25811491
- Rrp4 (Rrp4): Rrp4<c00021> (adult stage) PMID:31628467
- Opa1 (Optic atrophy 1): Opa1<s3475> (germline clone) PMID:16713954; Opa1<EY09863> (germline clone) PMID:16713954; Opa1<s3475> (adult stage) PMID:31101394; 2 more
- Pink1 (PTEN-induced putative kinase 1): Pink1<B9> PMID:25040725; Pink1<B9> PMID:25340511; Pink1<B9> PMID:23637640; 60 more
- dj-1beta (dj-1beta): dj-1β<GE23381> PMID:20453260
- P5CDh1 (delta-1-Pyrroline-5-carboxylate dehydrogenase 1): P5cdh1<f04633> (larval stage) PMID:25384888; P5cdh1<f04633> PMID:21168532
- CIA30 (Complex I intermediate-associated protein, 30 kDa): NdufAF1<ex80> PMID:23226344
- CanA1 (Calcineurin A1): CanA1<f01787> (adult stage) PMID:26411342
- wg (wingless): wg<l-12> PMID:12419243
- Lis-1 (Lissencephaly-1): Lis-1<k13209> (adult stage) PMID:26598558; Lis-1<E415> (adult stage) PMID:26598558
- blw (bellwether): blw<KG05893> PMID:23943867
- Creld (Cysteine rich with EGF like domains): Creld<Δ51> (adult stage) PMID:35867795
- nanos (nanos): nanos<18> PMID:10101171; nanos<53> PMID:10101171
- scu (scully): scu<KO11> (larval stage) PMID:34199774; scu<D> (larval stage) PMID:27131785; scu<KO7> (larval stage) PMID:34199774; 2 more
- sesB (stress-sensitive B): sesB<1> PMID:20009008
- Cep89 (Centrosomal protein 89kDa): Cep89<2> (spermatogenesis) PMID:36669498
- Sirt6 (Sirtuin 6): Sirt6<bck-L1> (adult stage) PMID:35233942; Sirt6<bck-L2> (adult stage) PMID:35233942
- STUB1 (STIP1 homology and U-box containing protein 1): STUB1<II> (adult stage, progressive) PMID:28778978; STUB1<I> (adult stage, progressive) PMID:28778978
- alphaCOP (Coat Protein (coatomer) alpha): αCOP<2750> (adult stage, decreased number, somatic clone) PMID:37498742
- milt (milton): milt<EY14443> (adult stage, somatic clone) PMID:31101394; milt<92> PMID:16717129; milt<33-853> PMID:23314018; 5 more
- PheRS-m (Phenylalanyl-tRNA synthetase, mitochondrial): PheRS-m<C19X> (adult stage) PMID:36205831; PheRS-m<D127Y> (adult stage) PMID:36205831
- COX4L (Cytochrome c oxidase subunit 4-like): COX4L<KO> (spermatogenesis) PMID:35327978
- S6kII (Ribosomal protein S6 kinase II): S6kII<ign-Δ58-1> PMID:26398944
- YME1L (YME1 like ATPase): YME1L<del> (progressive) PMID:26160069
- lace (lace): lace<k05305> PMID:29761896
- DCTN1-p150 (Dynactin 1, p150 subunit): DCTN1-p150<Gl-1> PMID:16467387
- bsk (basket): bsk<1> PMID:31612862
- slo (slowpoke): slo<1> (adult stage, progressive) PMID:31438578
- Atg8a (Autophagy-related 8a): Atg8a<3-1> (adult stage) PMID:38701988; Atg8a<3-31> (adult stage) PMID:38701988
- Tango5 (Transport and Golgi organization 5): Tango5<Δ> (increased number, prepupal stage, somatic clone) PMID:34019822
- Cisd2 (CDGSH iron sulfur domain 2): Cisd<2-1> PMID:38273330; Cisd<2-1> (adult stage) PMID:32444642; Cisd<G6528> (adult stage) PMID:32444642
- HtrA2 (HTRA2-related serine protease): HtrA2<Δ1> PMID:19282869
- SdhB (Succinate dehydrogenase, subunit B (iron-sulfur)): SdhB<EY12081> PMID:17056719
- CG16935 (uncharacterized protein): Mecr<LL04663> (adult stage, somatic clone - tissue specific) PMID:37653044; Mecr<CR70041-TG4.1> (larval stage) PMID:37653044
- Mhc (Myosin heavy chain): Mhc<K1728del> (adult stage) PMID:29946036; Mhc<5> PMID:18820447
- park (parkin): park<25> (adult stage, progressive) PMID:29497364; park<25> PMID:26214738; park<25> PMID:24898855; 37 more
- CLS (Cardiolipin synthase): Cls<c01874> PMID:21539786
- Svip (small VCP interacting protein): Svip<KO> (adult stage) PMID:33479240
- Cdk4 (Cyclin-dependent kinase 4): Cdk4<3> (third instar larval stage) PMID:19742324
- PolG2 (DNA polymerase gamma subunit 2): PolG2<1> (third instar larval stage) PMID:19924234
- Lip3 (Lipase 3): Lip3<UAS.cPa> PMID:29282281
- puml (pummelig): puml<1> (adult stage) PMID:31164391
- larp (La related protein): larp<mtr-null> PMID:27053724; larp<S003108> PMID:17951964; larp<43> PMID:17951964
- Nrg (Neuroglian): Nrg<849> PMID:16401420
- Sod1 (Superoxide dismutase 1): Sod1<G85R> (larval stage) PMID:36868541
- Gba1b (Glucocerebrosidase 1b): Gba1b<KO> (adult stage, progressive) PMID:27852774
- prel (preli-like): prel<1> (third instar larval stage) PMID:28209644; prel<1> (somatic clone) PMID:19855018
- Grip163 (Grip163): Grip163<Δ11> (male) PMID:39448788
- wam (wampa): wam<KO> (male) PMID:32387369
- rswl (roswell): rswl<07838> (larval stage) PMID:34199774; rswl<11-10> (larval stage) PMID:34199774; rswl<2-3> (larval stage) PMID:34199774
- salto (salto): salto<1> (spermatogenesis) PMID:30601696
- Chchd2 (Coiled-coil-helix-coiled-coil-helix domain containing 2): Chchd2<8-8> (early third instar larval stage) PMID:31907391; Chchd2<null> (embryonic stage) PMID:28589937; Chchd2<8-8> (adult stage) PMID:31907391; 3 more
- rho-7 (rhomboid-7): rho-7<pΔ1> PMID:16713954; rho-7<CB-0229-3> PMID:16713954
- Ets97D (Ets at 97D): Ets97D<613> PMID:19910925; Ets97D<tne-1> (somatic clone, third instar larval stage) PMID:19742324
- sw (short wing): sw<Dic-1> (larval stage) PMID:36868541
- CG32121 (uncharacterized protein): tono<2> (P-stage) PMID:39163855
- fh (frataxin): fh<1> (adult stage, somatic clone) PMID:27343351
- nrv3 (nervana 3): nrv3<15> PMID:24003166; nrv3<15> (conditional) PMID:24003166
- ebi (ebi): ebi<1-334.GMR> (progressive) PMID:22666340
- Acbp6 (Acyl-CoA binding protein 6): Acbp6<Δ1> (decreased number, conditional) PMID:37989752
- tko (technical knockout): tko<25t> PMID:23342118
- Fer2 (48 related 2): Fer2<MB09480> PMID:25340742; Fer2<e03248> PMID:25340742
- Ubc6 (Ubiquitin conjugating enzyme 6): Ubc6<Δ1> (third instar larval stage) PMID:23685073; Ubc6<EY04634> (third instar larval stage) PMID:23685073
- Marf (Mitochondrial assembly regulatory factor): Marf<J> (adult stage, somatic clone) PMID:31101394; Marf<E> (somatic clone) PMID:25313867; Marf<G> (somatic clone) PMID:26711011; 4 more
- Invadolysin (invadolysin): Invadolysin<4Y7> PMID:23943867
- Pgam5 (Phosphoglycerate mutase 5): Pgam5<NP0568> PMID:21151955; Pgam5<1> PMID:21151955
- sad (shadow): sad<1> PMID:22293958
- Exd2 (Exonuclease 3'-5' domain-containing 2): Exd2<EY03872> (adult stage, female) PMID:29335528
- Mp (Multiplexin): Mp<f07253> PMID:23454281; Mp<f03008> PMID:23454281
- spoon (spoonbill): spoon<mdi-1> (maternal effect) PMID:30772175; spoon<mdi-1> (oogenesis) PMID:27053724
- porin (porin): porin<A2> PMID:20949033; porin<Rev8> PMID:20110367; porin<unspecified> PMID:20110367
- mt:CoII (mitochondrial Cytochrome c oxidase subunit II): mt:CoII<G177S> (adult stage) PMID:27481326
- CG2076 (uncharacterized protein): Tmbim5<KO> (adult stage) PMID:40973741
- TBC1d7 (TBC1 domain family member 7): TBC1d7<KO> (adult stage) PMID:29187524
- Ubqn (Ubiquilin): Ubqn<1> (adult stage, progressive, somatic clone) PMID:30804504
- gfzf (GST-containing FLYWCH zinc-finger protein): gfzf<541> (adult stage, somatic clone) PMID:31101394; gfzf<CZ811> (adult stage, somatic clone) PMID:31101394; gfzf<CU338> (adult stage, somatic clone) PMID:31101394
- CanA-14F (Calcineurin A at 14F): CanA-14F<f02374> (adult stage) PMID:26411342
- sicily (severe impairment of CI with lengthened youth): sicily<E> (progressive, somatic clone) PMID:23509070
- Sar1 (Secretion-associated Ras-related 1): Sar1<11-3-63> (adult stage, decreased number, somatic clone) PMID:37498742
- sqh (spaghetti squash): sqh<AX3> PMID:22920254
- mmm (missing minor mitochondria): mmm<MB04232> (spermatogenesis) PMID:34822845
- Taz (Tafazzin): Taz<Δ883> PMID:21539786
- ds (dachsous): ds<38k> (third instar larval stage) PMID:26497083; ds<D36> (third instar larval stage) PMID:26497083
- Bsg (Basigin): Bsg<δ265> (somatic clone) PMID:15928045
- Lrrk (Leucine-rich repeat kinase): Lrrk<ex1> (adult stage) PMID:26727265; Lrrk<e03680> PMID:21159966
- Rab32 (Rab32): Rab32<ltd-1> (adult stage) PMID:32444642
- mRpL12 (mitochondrial ribosomal protein L12): mRpL12<10534> (somatic clone) PMID:15692573
- Miga (Mitoguardin): Miga<XKYF025> (adult stage, somatic clone) PMID:26711011; Miga<XKYF025> (adult stage, progressive, somatic clone) PMID:26711011
- FoxP (Forkhead box P): FoxP<del> (third instar larval stage) PMID:30753188
- Drp1 (Dynamin related protein 1): Drp1<KG03815> (larval stage) PMID:36868541; Drp1<KG03815> (larval stage) PMID:34404758; Drp1<KG03815> (somatic clone) PMID:38345270; 8 more
- up (upheld): up<101> PMID:121656
- ref(2)P (refractory to sigma P): ref(2)P<od3> PMID:22301916; ref(2)P<od2> PMID:22301916; ref(2)P<od2> PMID:24157867; 1 more
- Mul1 (Mitochondrial E3 ubiquitin protein ligase 1): Mul1<A6> PMID:24898855
- tws (twins): tws<j11C8> PMID:21471219
- cn (cinnabar): cn<3> PMID:33170836
- iPLA2-VIA (calcium-independent phospholipase A2 VIA): iPLA2-VIA<EY05103> (progressive) PMID:26001724; iPLA2-VIA<Δ23> (oogenesis) PMID:34506510; iPLA2-VIA<Δ174> (adult stage, progressive) PMID:29909971
- Myc (Myc): Myc<αTub84B.PBb> (somatic clone) PMID:24561262; Myc<P0> PMID:31612862
- Pex19 (Peroxin 19): Pex19<ΔF7> (larval stage) PMID:29282281; Pex19<ΔF7> (embryonic stage) PMID:29282281
- RpS5b (Ribosomal protein S5b): RpS5b<G5346> PMID:31551467
